# MP_DECREASED_SUSCEPTIBILITY_TO_GRAFT_VERSUS_HOST_DISEASE

Organism: Mus musculus
Source: MSigDB 2026.2.Mm, Mammalian Phenotype Ontology

less likelihood of developing clinical symptoms of anorexia, diarrhea, loss of hair, leukopenia, thrombocytopenia, growth retardation, and eventual death brought about by the a graft versus host reaction, which is an immunological attack mounted by a graft against the host because of tissue incompatibility when immunologically competent cells are transplanted to an immunologically incompetent host

Members (6):
Lrba, Inpp5d, Nfatc1, Tnfsf8, Mertk, Tnfrsf8

Exact source: MP:0005673
